Organism: Homo sapiens
Source: Enrichr library Virus-Host PPI P-HIPSTer 2020
Set type: human proteins that interact, or are predicted to interact, with a virus or viral protein
Resource: http://phipster.org/

Genes (56):
YWHAG, TRIM21, APP, THBS1, YWHAB, YWHAQ, ATM, ITGA4, CD8A, TERF2, FN1, KIR3DS1, STAT3, UBD, LILRB2, PIK3R1, ELAVL1, YWHAZ, IGSF8, SFN, SRC, EZR, NPM1, GRB2, B2M,
GRK2, RELA, SUMO2, ENO1, MSN, BRCA1, EGFR, STAT1, VCAM1, TARS1, YWHAH, NFKB1, NEDD8, SQSTM1, TERF1, ERBB2, AP2A1, CDK2, PFAS, BAG3, ARHGEF4, CTNNB1, LGALS1, LILRB1, PSMB6,
HLA-A, YWHAE, SUMO1, EP300, CSNK2A1, ERBB3

Gene list: Norovirus Hu/GII.4/NIHIC2.2/2010/USA capsid protein VP1 (gene: VP1)
